# chondroitin 4-sulfotransferase activity

Organism: Homo sapiens
Source: miEAA, miRPathDB GO Molecular function mature

microRNAs (2):
hsa-miR-6731-5p, hsa-miR-8085
